Compound: PD120801
Species: Homo sapiens
Database: Probes & Drugs

Targets (9):
- KDM4E (lysine demethylase 4E): biochemical pActivity 4.6
- MAPK1 (mitogen-activated protein kinase 1): biochemical pActivity 4.5
- NPSR1 (neuropeptide S receptor 1): biochemical pActivity 4.6
- UBE2N (ubiquitin conjugating enzyme E2 N): biochemical pActivity 5.26
- KMT2A (lysine methyltransferase 2A): biochemical pActivity 4.5
- SKA: biochemical pActivity 5.33
- BCL2A1 (BCL2 related protein A1): biochemical pActivity 4.88
- FFP: biochemical pActivity 4.35
- MAPT (microtubule associated protein tau): biochemical pActivity 4.4
